Organism: Danio rerio
Source: Gene Ontology annotations
Aspect: cellular component
Evidence codes: IBA biological aspect of ancestor; ISS sequence or structural similarity

Genes annotated directly (1):
- tssc4 (tumor suppressing subtransferable candidate 4): is active in, ISS | part of, IBA

Genes annotated directly: part of, IBA (4):
- prpf18 (PRP18 pre-mRNA processing factor 18 homolog (yeast))
- prpf8 (pre-mRNA processing factor 8)
- snrpe (small nuclear ribonucleoprotein polypeptide E)
- snrpg (small nuclear ribonucleoprotein polypeptide G)

GO term: U5 snRNP
A ribonucleoprotein complex that contains small nuclear RNA U5, a heptameric ring of Sm proteins, as well as several proteins that are unique to the U5 snRNP, most of which remain associated with the U5 snRNA both while the U5 snRNP is free or assembled into a series of spliceosomal complexes.
Identifier: GO:0005682
Synonyms: snRNP U5
Parent terms: is a spliceosomal snRNP complex
